KSR1 (kinase suppressor of ras 1)
Homo sapiens, KEA3, HIPPIE library

Content: binding partners from HIPPIE

Interacting proteins (419):
AAMP, ABCF2, ACBD3, ACP1, ACTL6A, ACTR3, ADSS2, AFDN, AGAP1, AKR1A1, ALDH1B1, ALOX15, AMOT, ANGEL1, ANKRA2, ANKRD34A, AP2M1, AP3B1, AP3D1, ARCN1, ARHGDIA, ARHGEF2, ASCC1, ASCC3, ATG4B,
ATP5F1C, ATP6V1G1, BAIAP2, BCCIP, BRAF, BRAP, BYSL, BZW1, C1QBP, CALR, CAMSAP2, CAPN2, CAPZA2, CBX3, CBY1, CCDC47, CCDC86, CDC25B, CDC25C, CDCA4, CDH2, CDK16, CDK4, CEP55, CGN,
CHD4, CHEK1, CKS2, CMPK1, CNIH4, CNOT1, CNPY2, COPE, COPS8, COPZ1, CORO1B, COX6B1, CPSF7, CREBBP, CRTAP, CRTC2, CRTC3, CSDE1, CSN1S1, CSNK1A1, CSNK2A1, CSNK2A2, CTNND1, CWC25, CYRIB,
DACT3, DBN1, DCAF1, DCLK1, DCTN3, DDX39A, DENND1A, DENND4A, DENND4C, DEPDC1B, DNAJA1, DNAJB1, DNAJC9, DNTTIP1, DSG2, E4F1, EBNA1BP2, EBP, ECHS1, EDC3, EDC4, EIF1, EIF3F, EIF3H, EIF3J,
EIF4E2, EMC1, ENY2, EPB41L2, EPB41L3, EPHB2, ESD, ESYT1, ETF1, EWSR1, FABP5, FAM110A, FAM110B, FAM168B, FAM53C, FAR1, FAS, FBLL1, FDPS, FDX1, FGD6, FLNB, GAB2, GADD45GIP1, GAR1,
GATA4, GET4, GIGYF1, GIGYF2, GINS4, GLRX3, GMPS, GNAI3, GNB1, GNL2, GNL3L, GPATCH4, GPC4, GTF2F1, GTF3C5, HADHA, HARS1, HDAC2, HDAC4, HDAC5, HDAC7, HDLBP, HEBP1, HK2, HMGCS1,
HPRT1, HSD17B8, HSP90AA1, HSP90AB1, HSPB1, HYPK, IDH1, IDH3G, IDI1, INA, INPP5E, IPO5, ITPK1, KAT5, KCTD3, KIF13B, KIF1B, KIF1C, KIF26B, KLHL12, KNSTRN, KPNA6, KRAS, KRI1, KSR1,
LACRT, LARP1, LARP4, LIMA1, LMAN2, LPIN3, LRFN1, LSP1, LTA4H, LTV1, MAGED1, MAGI1, MAP2K1, MAP2K2, MAP7D1, MAPK1, MAPKAP1, MARK3, MAST3, MAT2A, MAX, MAZ, MCM2, MCM3, MCM4,
MCM5, MCM6, MCM7, MCMBP, MDK, MED14, MED15, MED22, MED24, MED4, MED8, MELK, MICALL1, MMS19, MOGS, MORF4L1, MPI, MPP2, MRFAP1, MRI1, MRM3, MRPL16, MRPL23, MRPL38, MRPL39,
MRPL44, MRPL48, MRPL58, MRPS14, MRPS9, MSH2, MTA2, MTMR3, MTMR4, MTPN, MX1, MYO1C, NAA10, NAA15, NADK, NAP1L1, NAPA, NAV1, NCAPD2, NCKAP5L, NDUFA2, NDUFA8, NDUFA9, NDUFB4, NEFL,
NF1, NF2, NHLRC2, NID1, NME1, NOTCH3, NSDHL, NUP155, NUP43, NXF1, OBSL1, OSBPL6, OTUD5, PANK2, PAPSS1, PCM1, PDCD10, PDCD6, PDLIM1, PEPD, PGD, PGLS, PHLDB2, PHLPP1, PIGR,
PIH1D1, PIN1, PIP5K1A, PJA2, PLEKHA5, PLEKHA7, PMPCA, PNO1, PNP, POP7, PPM1H, PPP1R7, PPP2CB, PPP2R2A, PPP2R5A, PPP2R5B, PPP2R5E, PPP4C, PRDX3, PRKAR1A, PRMT1, PRMT2, PRPF4, PSMA4, PSMC3,
PSMD10, PSMD13, PSMD8, PSME3, PTGES3, PTH2, PTPN11, PTPN13, PTPN14, RAB11FIP2, RAB14, RAB21, RAB35, RAE1, RAF1, RALGPS2, RANGAP1, RASAL2, RBBP7, RBM12, RBM5, RBM7, RCC1, REEP3, RIPK4,
RPA2, RPAP3, RPL10, RPL22L1, RPTOR, RRAS2, RRP1, RRP12, RTKN, SAE1, SAMHD1, SCD, SCGB2A1, SCYL1, SDF4, SEC23A, SEC24A, SERF2, SETDB1, SF3B2, SH3BP4, SH3PXD2A, SH3RF3, SIPA1L1, SKAP1,
SLX9, SMARCB1, SMU1, SNAP23, SNAP29, SNRNP40, SNRPD1, SOAT2, SPECC1L, SPTBN1, SPTBN2, SRGAP2, SRSF12, SSR4, STARD13, STAU2, SYDE1, SYNE1, TANC2, TBC1D1, TBC1D25, TECR, TERF1, TESK2, TFIP11,
TFRC, THOC3, TIAM1, TIMM13, TIMM50, TMED5, TMEM33, TNRC6A, TOMM22, TOMM70, TP53, TPT1, TRIP11, TRMT112, TUBA1C, TUBB8, TXLNA, TXNDC5, TYMS, UBE2O, UBL5, UCK2, USP21, USP39, UTP14A,
UTP20, VDAC3, VIM, VRK2, VTA1, WDR48, WDR6, XPO1, XRCC1, YEATS4, YES1, YPEL5, YWHAB, YWHAH, YWHAZ, ZC3H8, ZC3HAV1L, ZCCHC8, ZNF638
